# partial lipodystrophy

Organism: Homo sapiens
Source: DISEASES (Jensen lab), knowledge channel; confidence from 1 to 5

A lipodystrophy that is characterized by partial loss of adipose tissue.

Genes annotated directly: confidence 5, MedlinePlus (7):
LMNA PPARG ADRA2A LIPE CIDEC PLIN1 AKT2

Identifier: DOID:0080299
Synonyms: APLD; Barraquer-Simons Syndrome; Lipodystrophy, Cephalothoracic Type; partial lipodystrophy, acquired; progressive partial lipodystrophy
Parent terms: is a lipodystrophy
Child terms with annotated genes: familial partial lipodystrophy (7)
